# Crouzon syndrome

Organism: Rattus norvegicus
Source: Rat Genome Database disease ontology annotations
Evidence codes: ISO sequence orthology; ISS sequence or structural similarity

A craniosynostosis that involves premature fusion of certain skull bones. This early fusion prevents the skull from growing normally and affects the shape of the head and face. The disease is associated with mutations in the FGFR2 gene.

Genes annotated directly (2):
- Fgfr2 (fibroblast growth factor receptor 2): ISO from OMIM; ISO from ClinVar PMID:10067911; ISO PMID:11380921; 5 more
- Fgfr3 (fibroblast growth factor receptor 3): ISO from ClinVar PMID:10053006

Further genes annotated to more specific terms (28):
- Chaf1a (chromatin assembly factor 1 subunit A)
- Dhodh (dihydroorotate dehydrogenase)
- Ednra (endothelin receptor type A)
- Eftud2 (elongation factor Tu GTP binding domain containing 2)
- Ep300 (EP300 lysine acetyltransferase)
- Foxi3 (forkhead box I3)
- Frk (fyn-related Src family tyrosine kinase)
- Gja1 (gap junction protein, alpha 1)
- Lmbr1 (limb development membrane protein 1)
- Med25 (mediator complex subunit 25)
- Myh3 (myosin heavy chain 3)
- Pax1 (paired box 1)
- Polr1a (RNA polymerase I subunit A)
- Polr1b (RNA polymerase I subunit B)
- Polr1c (RNA polymerase I and III subunit C)
- Polr1d (RNA polymerase I and III subunit D)
- Rps28 (ribosomal protein S28)
- Ryr1 (ryanodine receptor 1)
- Sf3b2 (splicing factor 3b, subunit 2)
- Sf3b4 (splicing factor 3B subunit 4)
- Shh (sonic hedgehog signaling molecule)
- Specc1l (sperm antigen with calponin homology and coiled-coil domains 1-like)
- Tcof1 (treacle ribosome biogenesis factor 1)
- Tgm1 (transglutaminase 1)
- Tsr2 (TSR2, ribosome maturation factor)
- Zic3 (Zic family zinc finger 3)
- Zswim6 (zinc finger, SWIM-type containing 6)
- Zyg11b (zyg-11 family member B, cell cycle regulator)

Identifier: DOID:2339
Synonyms: CFD1; craniofacial dysarthroses; Craniofacial Dysarthrosis; craniofacial dysostoses; Craniofacial Dysostosis; Craniofacial Dysostosis Syndrome
Parent terms: is a craniosynostosis
Child terms with annotated genes: autosomal recessive craniometaphyseal dysplasia (1); Crouzon syndrome-acanthosis nigricans syndrome (1); Freeman-Sheldon syndrome (1); oblique facial clefting 1 (1); Basel-Vanagaite-Smirin-Yosef syndrome (1); Mandibulofacial Dysostosis (24)
